Organism: Homo sapiens
Source: MSigDB 2026.2.Hs, GO biological process

Members (29):
NEU1, ENPP7, SMPD1, SUMF2, ARSA, LCT, GLB1, GBA1, GM2A, MIR16-1, MIR127, HEXA, SUMF1, NEU3, NEU2, FUCA1, SCARB2, GLA, HEXB, PNLIPRP2, GBA2, GBA3, GALC, NEU4, PRKCD,
PSAP, M6PR, NAGA, MIR195

Gene list: GOBP_GLYCOLIPID_CATABOLIC_PROCESS
glycolipid catabolic process
Exact source: GO:0019377
